GO term: cGMP binding
Species: Xenopus tropicalis
Database: Gene Ontology annotations
Description: Binding to cGMP, the nucleotide cyclic GMP (guanosine 3',5'-cyclophosphate).
Identifier: GO:0030553
Synonyms: 3',5' cGMP binding; 3',5'-cGMP binding; cyclic GMP binding
Parent terms: is a cyclic nucleotide binding; is a guanyl ribonucleotide binding; is a anion binding
Aspect: molecular function
Evidence codes: IBA biological aspect of ancestor; IEA electronic annotation

Genes annotated directly (3):
- LOC100498474 (retinal cone rhodopsin-sensitive cGMP 3",5"-cyclic phosphodiesterase subunit gamma): enables, IEA
- pde6g (phosphodiesterase 6G): enables, IEA
- pde6h (phosphodiesterase 6H): enables, IEA

Genes annotated directly: enables, IBA (6):
cngb3, cnga3, cngb1, cnga4, cnga1, cnga2
